AIG1
Homo sapiens, miEAA, NPInter mature

microRNAs (8):
hsa-miR-10a-3p hsa-miR-4252 hsa-miR-128-3p hsa-miR-3116 hsa-miR-10b-3p hsa-miR-1227-3p hsa-miR-15b-5p hsa-miR-146b-3p
